GO term: DNA binding
Species: Xenopus laevis
Database: Gene Ontology annotations
Description: Any molecular function by which a gene product interacts selectively and non-covalently with DNA (deoxyribonucleic acid).
Identifier: GO:0003677
Parent terms: is a nucleic acid binding
Child terms with annotated genes: DNA secondary structure binding (1); damaged DNA binding (24); double-stranded DNA binding (293); single-stranded DNA binding (38); DNA binding, bending (2); chromatin DNA binding (15); sequence-specific DNA binding (555); triplex DNA binding (1)
Aspect: molecular function
Further genes annotated only to more specific terms: 318
Evidence codes: IDA direct assay; IEA electronic annotation; ISS sequence or structural similarity; NAS non-traceable author statement

Genes annotated directly (29):
- eomes.L (eomesodermin L homeolog): enables, IDA PMID:11585801
- ercc4.L (excision repair cross-complementation group 4 L homeolog): contributes to, ISS | enables, IEA
- foxa1.L (forkhead box A1 L homeolog): enables, NAS PMID:15656969; IEA
- foxa1.S (forkhead box A1 S homeolog): enables, NAS PMID:15656969; IEA
- foxa4.S (forkhead box A4 S homeolog): enables, NAS PMID:15656969
- foxb1.S (forkhead box B1 S homeolog): enables, NAS PMID:15656969
- foxb2.S (forkhead box B2 S homeolog): enables, NAS PMID:15656969
- foxc1.L (forkhead box C1 L homeolog): enables, ISS; IEA
- foxc2.L (forkhead box C2 L homeolog): enables, NAS PMID:15656969
- foxc2.S (forkhead box C2 S homeolog): enables, NAS PMID:15656969
- foxd2.S (forkhead box D2 S homeolog): enables, NAS PMID:15656969
- foxd3.L (forkhead box D3 L homeolog): enables, IDA PMID:11335115
- foxd3.S (forkhead box D3 S homeolog): enables, IDA PMID:11335115
- foxd4l1.2.L (forkhead box D4 like 1, gene 2 L homeolog): enables, NAS PMID:15656969; IEA
- foxd4l1.S (forkhead box D4 like 1, gene 1 S homeolog): enables, NAS PMID:15656969; IEA
- foxe3.L (forkhead box E3 L homeolog): enables, NAS PMID:15656969
- foxf1.L (forkhead box F1 L homeolog): enables, NAS PMID:15656969; ISS; IEA
- foxf1.S (forkhead box F1 S homeolog): enables, NAS PMID:15656969; ISS
- foxg1.L (forkhead box G1 L homeolog): enables, NAS PMID:15656969
- foxi3.2.L (forkhead box I3, gene 2 L homeolog): enables, NAS PMID:15656969; IEA
- foxj1.L (forkhead box J1 L homeolog): enables, NAS PMID:15656969; IEA
- foxj1.S (forkhead box J1 S homeolog): enables, NAS PMID:15656969
- foxk2.L (forkhead box K2 L homeolog): enables, NAS PMID:15656969; IEA
- foxp2.L (forkhead box P2 L homeolog): enables, ISS; IEA
- foxp4.S (forkhead box P4 S homeolog): enables, ISS; IEA
- hey1.S (hes related family bHLH transcription factor with YRPW motif 1 S homeolog): enables, IDA PMID:15531363; IEA
- ilf3.S (interleukin enhancer binding factor 3 S homeolog): enables, IDA PMID:18636753
- lmo2.S (LIM domain only 2 S homeolog): contributes to, ISS
- tbpl2.L (TATA-box binding protein like 2 L homeolog): enables, IDA PMID:15345743; IEA

Genes annotated directly: enables, IEA (1090):
abtb3.L, adnp.L, adnp.S, adnp2.L, adnp2.S, akap8l.L, akap9.S, alx1.L, alx1.S, alx4.L, alx4.S, ankrd49.S, apex1.L, apex1.S, apex2.L, ar.L, arid1b.L, arid1b.S, arid2.L, arid2.S, arid3a.L, arid3a.S, arid3b.L, arid3b.S, arid4a.S,
arid4b.L, arid4b.S, arid5b.L, arid5b.S, arx.L, arx.S, asxl3.L, asxl3.S, atf1.L, atf1.S, atf2.L, atf2.S, atf3.L, atf3.S, atf7.L, atf7.S, bach1.L, bach2.L, bach2.S, banf1.L, banf1.S, banf2.L, banp.L, banp.S, barhl1.L,
barhl1.S, barhl2.L, barhl2.S, barx1.L, barx1.S, barx2.L, batf.L, batf.S, batf3.L, batf3.S, baz2a.L, baz2b.L, baz2b.S, bcas3.S, bend3.L, bend3.S, bend4.L, bend4.S, bend5.S, bhlha15.L, bhlha15.S, bhlhe40.S, bhlhe41.L, bhlhe41.S, bix1.2.S,
bix1.3.L, bix1.3.S, bix1.L, bix1.S, blm.L, bptf.L, bptf.S, brca1.L, brip1.L, bsx.L, bsx.S, btaf1.L, camta2.L, ccdc51.S, cdt1.L, cdt1.S, cdx1.L, cdx1.S, cdx2.L, cdx2.S, cdx4.L, cdx4.S, cenpa.L, cenpt.L, cers2.S,
cers3.L, cers3.S, cers5.L, cers5.S, cers6.L, chd3.L, chd4.L, chd4.S, chd8.L, chd8.S, coe3l.L, creb1.L, creb1.S, creb5.L, creb5.S, crem.L, crem.S, crx.L, crx.S, cskmt.L, cux1.L, cux1.S, cux2.L, cux2.S, cxxc1.S,
cxxc4.L, dbx1.L, dbx1.S, dbx2.L, dclre1a.L, ddx11.L, deaf1.L, dek.L, dhx36.S, dhx58.L, dhx58.S, dlx2.L, dlx2.S, dlx3.L, dlx3.S, dlx4.L, dlx4.S, dlx5.L, dlx5.S, dlx6.L, dlx6.S, dmbx1.L, dmbx1.S, dmc1.L, dmrt1.S,
dmrt2.L, dmrt2.S, dmrt3.L, dmrt3.S, dmrta1.L, dmrta1.S, dmrta2.L, dnmt1.L, dnmt1.S, dntt.L, dnttip1.L, dnttip1.S, drgx.L, drgx.S, duxa.L, e2f7.L, e2f7.S, e2f8.L, e4f1.L, e4f1.S, ebf1.S, ebf2.L, ebf2.S, ebf3.L, ebf3.S,
edf1.L, edf1.S, eepd1.L, eme1.L, eme2.L, emx1.L, emx1.S, emx1l.L, emx1l.S, emx2.L, emx2.S, en1.L, en1.S, en2.L, en2.S, eomes.S, ercc2.L, ercc3.L, ercc5.L, esr-5.L, esr1.L, esr1.S, esr2.L, esrra.L, esrra.S,
esrrg.L, esrrg.S, esrrgr.L, evx1.L, evx1.S, evx2.L, exo1.S, fan1.L, fancm.L, fbxl19.L, fbxo21.L, fen1.L, fen1.S, fos.L, fos.S, fosb.L, fosb.S, fosl1.L, fosl1.S, fosl2.L, fosl2.S, foxa2.S, foxa4.L, foxb1.L, foxb2.L,
foxc1.S, foxd1.S, foxd2.L, foxd4l1.L, foxe1.L, foxe1.S, foxe3.S, foxf2.S, foxh1.L, foxi1.L, foxi1.S, foxi3.L, foxi3.S, foxj1.2.S, foxj2.L, foxj3.L, foxj3.S, foxk2.S, foxl1.L, foxl1.S, foxl2.L, foxl2.S, foxm1.S, foxn1.S, foxn2.L,
foxn3.L, foxn4.L, foxo1.L, foxo1.S, foxo3.L, foxo3.S, foxo4.L, foxo4.S, foxo6.L, foxo6.S, foxp1.L, foxp1.S, foxp2.S, foxp3.L, foxq1.L, foxq1.S, gata4.L, gata5.L, gata5.S, gata6.L, gata6.S, gbx1.S, gbx2.2.L, gbx2.2.S, gbx2.L,
gbx2.S, gcfc2.S, gcm1.L, gcm1.S, gcm2.L, gcm2.S, glyr1.L, glyr1.S, gmeb1.L, gmeb1.S, gmeb2.L, gmeb2.S, gpbp1.L, gpbp1l1.L, gpbp1l1.S, gsc.L, gsc.S, gsc2.S, gsx1.L, gsx1.S, gsx2.L, gsx2.S, gtf2e2.L, gtf2f1.L, gtf2f2.S,
h1-0.L, h1-0.S, h1-10.S, h1-6.L, h1-8.L, h1-8.S, h2ac1.S, h2ac17.L, h2ac7.S, h2aj.S, h2ax.2.L, h2ax.2.S, h2ax.L, h2ax.S, h2axl.S, h2az1.L, h2bc11.S, h3-3a.L, h3-5.L, h3-5.S, h3c14.L, h3c8.S, h4c1.L, hbox10.S, hdx.L,
helt.L, helz.L, hes1.L, hes1.S, hes3.L, hes4.L, hes4.S, hes5.10.L, hes5.10.S, hes5.2.L, hes5.2.S, hes5.3.L, hes5.3.S, hes5.4.L, hes5.4.S, hes5.5.L, hes5.5.S, hes5.8.S, hes5.L, hes5.S, hes6.2.L, hes6.2.S, hes6.L, hes6.S, hes7.2.L,
hes7.2.S, hes7.L, hesx1.L, hesx1.S, hey1.L, hey2.L, hhex.L, hhex.S, hivep1.L, hivep1.S, hlx.L, hlx.S, hmbox1.L, hmbox1.S, hmga2.L, hmga2.S, hmgb1.L, hmgb1.S, hmgb2.S, hmgb3.L, hmgb3.S, hmx2.S, hmx3.L, hmx3.S, hnf1a.L,
hnf1a.S, hnf1b.L, hnf1b.S, hnf4a.S, hnf4b.L, hnf4b.S, hnf4g.L, hnf4g.S, homez.L, homez.S, hopx.L, hopx.S, hoxa1.L, hoxa1.S, hoxa10.L, hoxa10.S, hoxa11.S, hoxa13.L, hoxa13.S, hoxa2.L, hoxa2.S, hoxa3.L, hoxa3.S, hoxa5.L, hoxa5.S,
hoxa7.L, hoxa7.S, hoxa9.L, hoxa9.S, hoxb1.L, hoxb1.S, hoxb2.S, hoxb3.S, hoxb4.S, hoxb5.S, hoxb6.L, hoxb6.S, hoxb7.L, hoxb7.S, hoxb8.L, hoxb8.S, hoxb9.S, hoxc10.L, hoxc10.S, hoxc11.L, hoxc11.S, hoxc12.L, hoxc12.S, hoxc13.L, hoxc13.S,
hoxc3.L, hoxc3.S, hoxc4.L, hoxc4.S, hoxc5.L, hoxc6.L, hoxc6.S, hoxc9.L, hoxc9.S, hoxd1.L, hoxd1.S, hoxd10.L, hoxd10.S, hoxd11.L, hoxd13.L, hoxd13.S, hoxd3.L, hoxd3.S, hoxd4.L, hoxd8.L, hoxd8.S, hoxd9.L, hoxd9.S, hsf1.S, hsf2.L,
hsf4.L, hsf4.S, ifih1.L, ighmbp2.L, ikzf1.L, ikzf3.L, ino80.L, irx1.L, irx1.S, irx2.L, irx2.S, irx3.L, irx3.S, irx4.L, irx4.S, irx5.L, irx5.S, isl1.S, isl2.L, isl2.S, jarid2.L, jarid2.S, jrk.S, jun.L, jun.S,
junb.L, junb.S, jund.2.S, jund.L, jund.S, kat6a.S, kdm2a.L, kdm2b.L, kdm2b.S, kdm5a.L, kdm5b.S, kdm5c.L, kdm5c.S, kin.S, klf7.L, kmt2a.L, kmt2a.S, kmt2b.L, lbx1.L, lbx1.S, lcor.L, lcorl.S, lhx1.L, lhx1.S, lhx2.L,
lhx2.S, lhx3.L, lhx3.S, lhx4.L, lhx4.S, lhx5.L, lhx5.S, lhx8.L, lhx8.S, lhx9.L, lhx9.S, lig1.L, lig3.L, lig4.L, lmx1a.L, lmx1a.S, lmx1b.L, lmx1b.S, lrrc61.L, lyar.L, macroh2a1.L, macroh2a2.L, macroh2a2.S, maf.L, maf.S,
mafa.L, mafa.S, mafb.L, mafb.S, maff.L, maff.S, mafg.L, mafk.L, mbd1.L, mbd1.S, mbd2.L, mbd2.S, mbd3.S, mbd4.L, mbd5.L, mbd5.S, mbd6.L, mbd6.S, mcm2.L, mcm2.S, mcm3.L, mcm4.L, mcm4.S, mcm5.L, mcm5.S,
mcm6.2.L, mcm6.L, mcm6.S, mcm7.L, mcm7.S, mcm8.L, mcm9.L, mecp2.S, mef2a.L, mef2a.S, mef2c.L, mef2c.S, mef2d.L, mef2d.S, meis1.S, meis2.L, meox2.L, meox2.S, mga.L, mix1.L, mix1.S, mixer.L, mixer.S, mki67.S, mkx.L,
mkx.S, mnt.L, mnt.S, mnx1.L, mnx1.S, mpg.L, msx1.L, msx1.S, msx2.L, msx2.S, mus81.L, mutyh.L, mybbp1a.L, myc.S, mycl.S, mycn.L, mycn.S, myrf.L, nacc1.L, nacc1.S, nacc2.L, nacc2.S, neil3.L, nfat5.L, nfat5.S,
nfatc1.L, nfatc1.S, nfatc2.L, nfatc2.S, nfatc3.L, nfatc3.S, nfatc4.L, nfatc4.S, nfe2.L, nfe2.S, nfe2l1.L, nfe2l1.S, nfe2l2.L, nfe2l2.S, nfe2l3.L, nfe2l3.S, nfil3.L, nfil3.S, nfil3l.L, nfil3l.S, nfkb1.L, nfkb1.S, nfkb2.L, nfkb2.S, nfkbiz.S,
nfya.S, nfyc.L, nfyc.S, nkx1-1.L, nkx1-1.S, nkx1-2.L, nkx1-2.S, nkx2-1.L, nkx2-2.L, nkx2-2.S, nkx2-3.L, nkx2-3.S, nkx2-4.L, nkx2-4.S, nkx2-5.L, nkx2-5.S, nkx2-6.L, nkx2-6.S, nkx2-8.L, nkx3-1.L, nkx3-2.L, nkx3-3.L, nkx6-1.L, nkx6-2.L, nkx6-2.S,
nkx6-3.L, nkx6-3.S, not.L, not.S, nr1d2.L, nr1d2.S, nr1h2.L, nr1h2.S, nr1h4.L, nr1h5.L, nr1h5.S, nr1i2.L, nr1i2.S, nr2e3.S, nr3c1.L, nr3c1.S, nr4a1.L, nr4a1.S, nr4a2.L, nr4a2.S, nr5a1.L, nr5a2.S, nrl.L, nrl.S, onecut1.2.S,
onecut1.L, onecut1.S, onecut2.L, onecut2.S, onecut3.L, orc3.S, orc4.L, orc6.L, otp.L, otp.S, otud7a.L, otud7a.S, otud7b.L, otud7b.S, otx1.L, otx1.S, otx2.L, otx2.S, ovol2.L, ovol2.S, palb2.L, parp1.L, pax1.S, pax3.L, pax3.S,
pax5.S, pax6.L, pax6.S, pax7.L, pax7.S, pax8.L, pax8.S, pax9.L, paxbp1.L, paxbp1.S, pbx1.L, pbx1.S, pbx2.L, pbx2.S, pbx3.L, pbx3.S, pcbp2.S, pcbp3.L, pcbp3.S, pcna.L, pcna.S, pdcd5.L, pdcd5.S, pds5b.L, pds5b.S,
pdx1.L, pdx1.S, pgat.L, pgr.L, pgr.S, phox2a.S, phox2b.L, phox2b.S, pin4.L, pitx1.L, pitx2.S, pitx3.L, pknox1.L, pknox1.S, pknox2.L, pknox2.S, pola2.L, polb.S, pold1.L, pold2.L, poldip2.L, poldip2.S, pole.L, pole2.L, polg.L,
polk.L, poll.L, polm.S, polq.L, polr1a.L, polr1b.L, polr1c.L, polr1d.2.L, polr1e.L, polr2a.L, polr2a.S, polr2b.S, polr2e.L, polr2e.S, polr2f.L, polr2f.S, polr2j.L, polr2k.S, polr2l.L, polr2l.S, polr3a.L, polr3b.S, polr3c.S, polr3d.L, polr3h.L,
polrmt.L, pot1.L, pou2af2.L, pou2af2.S, pou2f1.L, pou2f1.S, pou2f2.L, pou2f2.S, pou2f3.L, pou2f3.S, pou3f1.L, pou3f2.L, pou3f2.S, pou3f3.S, pou3f4.L, pou4f1.L, pou4f2.L, pou4f2.S, pou4f3.L, pou4f4.L, pou4f4.S, pou5f3.2.L, pou5f3.2.S, pou5f3.3.L, pou5f3.3.S,
pou5f3.L, pou5f3.S, pou6f1.L, pou6f2.L, ppara.L, ppara.S, ppard.S, pparg.L, prdm12.L, prdm12.S, prim2.S, prox1.L, prrx1.L, prrx1.S, prrx2.L, prrx2.S, qng1.L, rabgef1.L, rabgef1.S, rad51.L, rad51.S, rad51c.L, rad51d.L, rag2.S, rara.L,
rara.S, rarb.L, rarb.S, rarg.L, rarg.S, rax.L, rax.S, rax2.L, rax2.S, rbpj.L, rbpj.S, rel.L, rel.S, relb.L, relb.S, rev3l.L, rev3l.S, rfc1.L, rfc2.L, rfc3.L, rfc4.L, rfc5.L, rfc5.S, rfx1.L, rfx1.S,
rfx2.L, rfx2.S, rfx3.L, rfx3.S, rfx4.L, rfx4.S, rfx5.S, rfx6.L, rfx7.L, rfx7.S, rora.L, rora.S, rorb.2.L, rorb.L, rorc.L, rpa1.L, rpa2.L, rpa2.S, rpa3.L, rpa3.S, rpusd1.L, rtel1.L, rtf1.L, runx1.S, runx2.L,
runx3.L, runx3.S, rxra.L, rxra.S, rxrb.L, rxrb.S, rxrg.L, samd11.S, satb1.L, satb1.S, satb2.S, sebox.L, setbp1.L, setbp1.S, setdb1.L, setdb1.S, setdb2.S, shox2.L, shprh.S, sia1.L, sia2.S, sim1.L, sim1.S, sim2.L, sim2.S,
six1.L, six1.S, six2.L, six2.S, six3.L, six3.S, six4.S, six6.L, six6.S, smarca5.L, smarca5.S, smarcb1.L, sos1.L, spo11.S, sprtn.S, srcap.L, srcap.S, srf.L, srf.S, ssbp1.L, ssbp1.S, ssrp1.S, stat1.L, stat1.S, stat2.L,
stat2.S, stat3.2.L, stat4.L, stat5b.S, stat6.L, stat6.S, sub1.L, sub1.S, supt6h.L, taf1.L, tbp.S, tbpl1.L, tbx15.L, tbx18.L, tbx18.S, tbx20.L, tbx21.L, tbx22.L, tbx22.S, tbx3.L, tbx3.S, tbx4.L, tbx4.S, tbx5.L, tbx5.S,
tbxt.2.S, tbxt.L, tdg.S, tdp2.S, tead1.S, tead2.L, tead2.S, tert.L, tet3.L, tet3.S, tfdp1.L, tfdp1.S, tfdp2.S, tgif1.L, tgif1.S, tgif2.L, tgif2.S, thap1.L, thap1.S, thap12.S, thap2.S, thap4.S, thap5.S, thap7.L, thap7.S,
thibz.L, thibz.S, thra.L, thra.S, thrb.L, thrb.S, tial1.L, tial1.S, tigd5.L, tlx1.L, tlx3.L, tlx3.S, tmpo.L, tmpo.S, tnfaip3.S, top1.2.S, top1.L, top2a.L, top2b.L, top2b.S, top3a.L, top3b.L, tp53.L, tp63.L, tp63.S,
tp73.L, tp73.S, trex2.S, tshz1.L, tshz1.S, tshz2.L, tshz2.S, tshz3.L, tshz3.S, uncx.S, upf1.L, upf1.S, vax1.L, vax1.S, vax2.L, vax2.S, vdr.L, vdr.S, vegt.L, vegt.S, ventx1.2.L, ventx1.2.S, ventx1.L, ventx1.S, ventx2.2.L,
ventx2.2.S, ventx2.L, ventx2.S, ventx3.2.L, ventx3.2.S, vsx1.L, vsx1.S, vsx2.L, wdhd1.L, wrnip1.L, XB5720877.L, XB5731801.S, XB5752756.L, XB5752756.S, XB5765667.L, XB5788060.L, XB5788060.S, XB5900552.L, xpc.L, xrcc3.L, xrcc4.L, xrcc5.L, xrcc6.L, zbed10.S, zbed4.L,
zbed4.S, zbtb17.S, zbtb26.L, zbtb26.S, zbtb6.S, zeb1.L, zeb1.S, zeb2.S, zfand3.L, zfand3.S, zfand5.L, zfand5.S, zfand6.L, zfand6.S, zfc3h1.L, zfhx2.L, zfhx3.L, zfhx3.S, zfx.L, zfx.S, zhx1.L, zhx1.S, zhx2.L, zhx2.S, zhx3.L,
zhx3.S, zmcm3.L, zmynd11.L, zmynd11.S, znf282.L, znf282.S, znf326.L, znf326.S, znf341.L, znf512b.S, znf684.L, znf684.S, znf711.L, znf711.S, znf783.L (provisional)

Genes annotated directly: enables, IEA; ISS (14):
- blm.S (Bloom syndrome RecQ like helicase S homeolog)
- gata4.S (GATA binding protein 4 S homeolog)
- meis3.L (Meis homeobox 3 L homeolog)
- meis3.S (Meis homeobox 3 S homeolog)
- nkx3-1.S (NK3 homeobox 1 S homeolog)
- nkx3-2.S (NK3 homeobox 2 S homeolog)
- nkx3-3.S (NK3 homeobox 2 S homeolog)
- pax2.L (paired box 2 L homeolog)
- pax5.L (paired box 5 L homeolog)
- pola1.S (polymerase (DNA directed), alpha 1, catalytic subunit S homeolog)
- rela.L (RELA proto-oncogene, NF-kB subunit L homeolog)
- runx1.L (RUNX family transcription factor 1 L homeolog)
- stat3.L (signal transducer and activator of transcription 3 gene 1 L homeolog)
- tbp.L (TATA-box binding protein L homeolog)

Genes annotated directly: enables, ISS (19):
- app.L (amyloid beta precursor protein L homeolog)
- cenps.L (centromere protein S L homeolog)
- colec11.L (collectin subfamily member 11 L homeolog)
- dhx9.L (DEAH-box helicase 9 L homeolog)
- dna2.S (DNA replication helicase/nuclease 2 S homeolog)
- ets1.S (v-ets avian erythroblastosis virus E26 oncogene homolog 1 S homeolog)
- nr2c1.L (nuclear receptor subfamily 2 group C member 1 L homeolog)
- nr2c1.S (nuclear receptor subfamily 2 group C member 1 S homeolog)
- ptf1a.L (pancreas associated transcription factor 1a L homeolog)
- sap30l.L (SAP30-like L homeolog)
- sap30l.S (SAP30-like S homeolog)
- smarcb1.S (SWI/SNF related BAF chromatin remodeling complex subunit B1 S homeolog)
- sox10.L (SRY-box 10 L homeolog)
- sox9.S (SRY-box 9 S homeolog)
- spty2d1.S (SPT2 chromatin protein domain containing 1 S homeolog)
- thap11.L (THAP domain containing 11 L homeolog)
- zic2.L (Zic family member 2 L homeolog)
- zic2.S (Zic family member 2 S homeolog)
- zic4.L (Zic family member 4 L homeolog)
